Organism: Rattus norvegicus
Source: Alliance of Genome Resources disease annotations
Evidence codes: IEA electronic annotation

Associated genes (1):
- Adh5 (alcohol dehydrogenase 5 (class III), chi polypeptide): implicated via orthology, IEA based on ADH5 (Hsa)

Disease: AMED syndrome
A syndrome that is characterized by global developmental delay with impaired intellectual development, onset of bone marrow failure and myelodysplastic syndrome in childhood, and poor overall growth with short stature and that has material basis in homozygous or compound heterozygous mutation in the ADH5 gene on chromosome 4q accompanied by a specific homozygous or heterozygous allele in the ALDH2 gene (E504K) on chromosome 12q24. Defects in both of these genes are necessary for the disorder to manifest, consistent with digenic inheritance.
Identifier: DOID:0080952
Synonyms: AMEDS; AMED SYNDROME, DIGENIC; BMFS7; BONE MARROW FAILURE SYNDROME 7, DIGENIC
Parent terms: is a autosomal recessive disease; is a myelodysplastic syndrome; is a digenic disease; is a intellectual disability; is a Dwarfism; is a Developmental Disabilities
